Hypersensitivity, Delayed
Homo sapiens, Harmonizome dataset CTD Gene-Disease Associations

Link: http://ctdbase.org/detail.go?type=disease&acc=MESH:D006968
Set type: disease
Association: gene-disease associations by manual literature curation
Measurement: association by literature curation

Genes (273):
ALB, IFNG, TNF, IL4, CXCL8, NFKB1, IL6, RELA, IL10, MT1A, PTGS2, IL1B, CCL2, JUN, GCLM, TXNRD1, HMOX1, NOS2, MAPK1, SLC30A1, CCL3, ICAM1, FOSL1, IL2, IL12B,
NFE2L2, CD86, MAPK3, NQO1, NFKBIA, CXCL2, IL5, CYP1B1, ADM, CHUK, CCN1, SOD1, CAT, MAPK9, IL1A, AKT1, CDKN1A, CYP1A1, DDIT3, IFRD1, TGFB1, CASP3, MAPK8, NR3C1, LDHA,
MYC, CEBPB, GSTP1, BAX, ABCB1, GSTA1, GCLC, HSPA1B, FAS, CASP9, HMGCR, IGFBP1, FN1, CSF2, PMAIP1, RIOK3, BDNF, BCL2, ATF2, CXCL1, HSPD1, CCND1, SLC40A1, CDH2, FOSB,
CDKN1B, HSPA8, CCN2, SOD3, GAPDH, BAD, G6PD, ABCC3, CLK1, G6PC1, STAT1, SAA1, IFNGR1, ITGB1, DUSP1, EPHX2, EGR1, FOS, TNFSF10, HSPA1A, HSPB1, CXCL10, USPL1, IER3, EGF,
GATA6, IGF1, GBP2, COL18A1, CRYAB, EIF2A, ATF3, MAPK14, S100A10, TRIB3, IFI44L, LCN2, HGF, EGFR, BTG2, RELN, MMP2, HSPA6, ACTB, MT1X, CD14, SERPINC1, HAVCR1, PGR, VEGFA,
SQSTM1, DAP3, PRKAA1, MAP2K6, SOD2, DNAJB4, IL13, PSPH, SLC11A2, CDKN3, HSF1, MT2A, GADD45A, SLC1A2, GSTM2, GSTT1, ARG2, DNAJB9, NGF, COL1A1, ZFP36, VCAM1, RHOB, IL18, GDF15,
SLC2A3, AQP3, RETSAT, GSTM1, PSMD12, GLRA3, NPC2, KLF6, HIF1A, MMP9, ZBTB16, CASP8, CEBPD, CXCL11, MAFF, BNIP3, TNFAIP3, TH, TRADD, PKM, HSD11B2, MPO, BAG1, RARA, PVR,
PTCH1, RAC1, TGM1, JAK2, SLC39A8, TLR2, FTH1, BCL2L11, MAP2K2, TXN, ID1, GSTA2, GMNN, DLGAP5, ANGPTL4, SRXN1, CCNB2, SORD, NOS3, MIP, INSIG1, TRIB1, MAT2A, DAB2, TGFB2,
TP53, BAK1, ACHE, HSP90B1, WDR3, GSR, PEG10, SGK1, CHD7, CKM, CXCR4, RND3, MTHFD2, CREB1, IL12A, GPX1, ABCC1, ISG15, ZFAND2A, CCL5, CPA2, ATF4, MRPL19, ID2, ATM,
AQP9, CTBP1, GSK3B, UCP2, CTSC, PDIA4, STIP1, ACTN2, RNF145, PPM1G, RPS6KB1, SPP1, COL1A2, KLF5, ADAMTS1, BCL2L1, TAT, CP, DLG5, PTHLH, SKP2, FOSL2, CDK9, LDHB, IRS2,
PTH, NTHL1, GSTO1, KLF10, BUB1, CDC42, MARCKS, CYP3A4, MT3, PTP4A1, BAG3, BIRC3, SLC7A5, EPHA5, P2RX2, CXCL9, FABP3, RET, HSPA5, CDKN2B, TNFAIP6, ACLY, SERPINB1
